oxidoreductase activity, acting on the CH-CH group of donors
Xenopus tropicalis, Gene Ontology annotations

Catalysis of an oxidation-reduction (redox) reaction in which a CH-CH group acts as a hydrogen or electron donor and reduces a hydrogen or electron acceptor.

Identifier: GO:0016627
Parent terms: is a oxidoreductase activity
Child terms with annotated genes: succinate dehydrogenase activity (2); dihydroorotate dehydrogenase activity (1); oxidoreductase activity, acting on the CH-CH group of donors, NAD or NADP as acceptor (32); oxidoreductase activity, acting on the CH-CH group of donors, oxygen as acceptor (7); oxidoreductase activity, acting on the CH-CH group of donors, quinone or related compound as acceptor (3); steroid dehydrogenase activity, acting on the CH-CH group of donors (3); all-trans-retinol 13,14-reductase activity (1); oxidoreductase activity, acting on the CH-CH group of donors, with a flavin as acceptor (12); protoporphyrinogen oxidase activity (1)
Aspect: molecular function
Evidence codes: IEA electronic annotation

Genes annotated directly: enables, IEA (25):
acad8, dhodh, ivd, dpyd, sdha, srd5a3, gcdh, acox2, acad11, acadvl, acads, tecr, srd5a2, tecrl2, acoxl, acad9, acad10, acox1, acox3, acadm, acadl, MGC107841, MGC147631, acadsb, srd5a1

Further genes annotated to more specific terms (31):
akr1d1, blvra, cpox, decr1, decr2, dhcr24, dhcr7, dhdh, dhdhl, dus1l, dus2, dus3l, dus4l, fasn, lbr, LOC100485344, LOC116406791, mecr, pecr, ppox, ptgr1, ptgr1.2, ptgr1.3, ptgr1.4, ptgr2,
ptgr3, retsat, rsad1, sdhb, tm7sf2, XB5816429
